Phenotype: dilated efferent ductule of testis
Species: Mus musculus
Database: Mouse Genome Informatics, Mammalian Phenotype annotations of single-gene genotypes
Description: an expansion in the volume or area of the lumen of one or more of the small seminal ducts that lead from the testis to the head of the epididymis, usually with an increase in contained fluid
Identifier: MP:0009140
Synonyms: dilated ductuli efferentes testis; dilated efferent ducts; dilated efferent ductules of testis; dilated vas efferens; efferent ductule of testis dilation; efferent ductules of testis dilation
Parent terms: is a abnormal efferent ductules of testis morphology

Genes whose perturbation gives this phenotype (4):
- Ca2 (carbonic anhydrase 2): Car2<n>/Car2<n> PMID:11698654
- Adgrg2 (adhesion G protein-coupled receptor G2): Adgrg2<tm1Bend>/Y PMID:15367682
- Slc9a3 (solute carrier family 9 (sodium/hydrogen exchanger), member 3): Slc9a3<tm1Ges>/Slc9a3<tm1Ges> PMID:11698654
- Esr1 (estrogen receptor 1 (alpha)): Esr1<tm1Ksk>/Esr1<tm1Ksk> PMID:10670526
